Elliptocytosis 2
Homo sapiens, Rat Genome Database disease ontology annotations

Identifier: DOID:9000941
Synonyms: EL2; Elliptocytosis, Rhesus-Unlinked Type
Parent terms: is a hereditary elliptocytosis
Evidence codes: EXP inferred from experiment; IAGP association of genotype and phenotype

Genes annotated directly (1):
- SPTA1 (spectrin alpha, erythrocytic 1): EXP from CTD; IAGP from ClinVar; IAGP from OMIM; 6 more
